Organism: Dictyostelium discoideum
Source: Gene Ontology annotations
Aspect: molecular function
Further genes annotated only to more specific terms: 965
Evidence codes: IDA direct assay; IEA electronic annotation; ISS sequence or structural similarity

Genes annotated directly (5):
- dgkA (diacylglycerol kinase): enables, IDA PMID:16042397
- orcD (origin recognition complex subunit 4): enables, ISS
- polA1 (DNA polymerase alpha catalytic subunit): enables, IEA; ISS
- rab11A (Rab GTPase): enables, IDA PMID:11686306
- rab11B (Rab GTPase): enables, ISS

Genes annotated directly: enables, IEA (149):
- abcF3 (ABC transporter-related protein)
- thrS1 (threonine-tRNA ligase)
- DDB_G0273675 (P-type ATPase)
- mproS (proline-tRNA ligase)
- argS2 (arginine-tRNA ligase)
- uap56 (ATP-dependent RNA helicase)
- gluS (glutamate-tRNA ligase)
- DDB_G0289985 (hypothetical protein)
- leuS (leucine-tRNA ligase)
- mcysS (cysteine-tRNA ligase)
- mtrpS (tryptophan-tRNA ligase)
- trpS (tryptophan-tRNA ligase)
- patB (P-type ATPase)
- DDB_G0279107 (hypothetical protein)
- DDB_G0273235 (P-type ATPase)
- ileS (isoleucine-tRNA ligase)
- cdk9-2 (CDK family protein kinase)
- abcE1 (4Fe-4S ferredoxin, iron-sulfur binding domain-containing protein)
- helF (DEAD/DEAH box helicase)
- DDB_G0268444 (TRAF-type zinc finger-containing protein)
- DDB_G0276375 (phospholipid-translocating P-type ATPase family protein)
- mgluS (glutamate-tRNA ligase)
- cysS (cysteine-tRNA ligase)
- DDB_G0268288 (hypothetical protein)
- maspS (aspartate-tRNA ligase)
- aspS1 (aspartate-tRNA ligase)
- DDB_G0295843 (hypothetical protein)
- DDB_G0274067 (phosphatidylinositol-4-phosphate 5-kinase family protein)
- DDB_G0295679 (helicase superfamily 1 and 2 domain-containing protein)
- DDB_G0275535 (phospholipid-translocating P-type ATPase family protein)
- ercc6 (CHR group protein)
- thrS2 (threonine-tRNA ligase)
- DDB_G0292190 (hypothetical protein)
- DDB_G0276541 (P-type ATPase)
- DDB_G0288873 (CHR group protein)
- pheSA (phenylalanine-tRNA ligase, alpha subunit)
- asnS2 (asparagine-tRNA ligase)
- purA (adenylosuccinate synthetase)
- ifdA (DEAD/DEAH box helicase domain-containing protein)
- DDB_G0292010 (hypothetical protein)
- dhx9 (ATP-dependent RNA helicase)
- DDB_G0293548 (hypothetical protein)
- rpc9 (RNA polymerase III subunit)
- mileS (isoleucine-tRNA ligase)
- BRIP1 (DEAD/DEAH box helicase)
- exosc10 (3'-5' exonuclease)
- guaB (IMP dehydrogenase)
- wrn (ATP-dependent DNA helicase RecQ family protein)
- PIPkinA (ankyrin repeat-containing protein)
- atp7a (P-type ATPase)
- proS (proline-tRNA ligase)
- ctaA (hypothetical protein)
- rrpB (RNA-directed RNA polymerase)
- dhx57 (DEAD/DEAH box helicase)
- DDB_G0292234 (hypothetical protein)
- aspS2 (aspartate-tRNA ligase)
- DG1080 (CHR group protein)
- isw (ATP-dependent chromatin-remodelling factor)
- DDB_G0280913 (hypothetical protein)
- DDB_G0285205 (CHR group protein)
- DDB_G0286891 (P-type ATPase)
- DDB_G0284955 (P-type ATPase)
- alaS (alanine-tRNA ligase)
- rpb4 (DNA-directed RNA polymerase II subunit 4)
- patA (P-type ATPase)
- helD (DEAD/DEAH box helicase)
- mleuS (leucine-tRNA ligase)
- DDB_G0268212 (hypothetical protein)
- valS2 (valine-tRNA ligase)
- mtyrS (tyrosine-tRNA ligase)
- dhx33 (DEAD/DEAH box helicase)
- DDB_G0288209 (T7-like mitochondrial DNA helicase)
- dhx37 (DEAD/DEAH box helicase)
- DDB_G0293064 (hypothetical protein)
- DDB_G0281401 (P-type ATPase)
- tyrS (tyrosine-tRNA ligase)
- glnS (glutamine-tRNA ligase)
- rrpA (RNA-directed RNA polymerase)
- DDB_G0286219 (CHR group protein)
- DDB_G0280705 (CHR group protein)
- DDB_G0274185 (hypothetical protein)
- serS (serine-tRNA ligase)
- DDB_G0293012 (CHR group protein)
- nek4 (NEK family protein kinase)
- DDB_G0287171 (C3HC4-type zinc finger-containing protein)
- abcH1 (hypothetical protein)
- blm (ATP-dependent DNA helicase RecQ family protein)
- DDB_G0293120 (CHR group protein)
- DDB_G0274841 (hypothetical protein)
- DDB_G0267924 (Na+/K+ ATPase)
- malaS (alanine-tRNA ligase)
- DDB_G0272384 (ATP-dependent DNA helicase RecQ family protein)
- DDB_G0275509 (hypothetical protein)
- ndrJ (class II ribonucleoside reductase)
- DDB_G0293032 (hypothetical protein)
- rrpC (RNA-directed RNA polymerase)
- DDB_G0272638 (phosphatidylinositol-4-phosphate 5-kinase family protein)
- mlysS (leucyl-tRNA synthetase)
- DDB_G0269590 (P-type ATPase)
- DDB_G0286115 (phosphatidylinositol-4-phosphate 5-kinase family protein)
- pheSB (phenylalanine-tRNA ligase, beta subunit)
- DDB_G0282959 (P-type ATPase)
- DDB_G0271052 (CHR group protein)
- DDB_G0289473 (P-type ATPase)
- DDB_G0284849 (P-type ATPase)
- DDB_G0269380 (P-type ATPase)
- DDB_G0292108 (hypothetical protein)
- rad54b (CHR group protein)
- DDB_G0269986 (hypothetical protein)
- DDB_G0275633 (DEAD/DEAH box helicase)
- lysS (lysine-tRNA ligase)
- pccA (propanoyl-CoA:carbon dioxide ligase alpha subunit)
- abcF1 (ABC transporter-related protein)
- DDB_G0282115 (C3HC4-type zinc finger-containing protein)
- glyS (glycine-tRNA ligase)
- ionA (ATPase, P-type cation exchange, alpha subunit)
- DDB_G0281541 (hypothetical protein)
- DDB_G0279183 (P-type ATPase)
- asnS1 (asparagine-tRNA ligase)
- DDB_G0273611 (hypothetical protein)
- DDB_G0281925 (DEAD/DEAH box helicase)
- ino80 (CHR group protein)
- rpkA (G-protein-coupled receptor family protein)
- dhx35 (DEAD/DEAH box helicase)
- helE (CHR group protein)
- cdk9-1 (CDK family protein kinase)
- DDB_G0284605 (P-type ATPase)
- polD1 (DNA polymerase delta catalytic subunit)
- DDB_G0267638 (CHR group protein)
- DDB_G0274965 (CHR group protein)
- DDB_G0284171 (CHR group protein)
- DDB_G0273139 (hypothetical protein)
- mmetS (methionine-tRNA ligase)
- metS (methionine-tRNA ligase)
- DDB_G0272082 (C3HC4-type zinc finger-containing protein)
- DDB_G0283189 (hypothetical protein)
- mserS (serine-tRNA ligase)
- DDB_G0268810 (magnesium-translocating P-type ATPase)
- polZ (DNA polymerase zeta catalytic subunit)
- DDB_G0267556 (CHR group protein)
- valS1 (valine-tRNA ligase)
- DDB_G0277211 (DEAD/DEAH box helicase)
- argS1 (arginine-tRNA ligase)
- DDB_G0287323 (hypothetical protein)
- atp9b (ATPase, class II, type 9B)
- DDB_G0280377 (hypothetical protein)
- rad54 (CHR group protein)
- DDB_G0272913 (hypothetical protein)
- DDB_G0275871 (phospholipid-translocating P-type ATPase family protein)

GO term: nucleotide binding
Binding to a nucleotide, any compound consisting of a nucleoside that is esterified with (ortho)phosphate or an oligophosphate at any hydroxyl group on the ribose or deoxyribose.
Identifier: GO:0000166
Parent terms: is a nucleoside phosphate binding; is a heterocyclic compound binding
Child terms with annotated genes: purine nucleotide binding (1033); cyclic nucleotide binding (17); ribonucleotide binding (985); flavin adenine dinucleotide binding (79)
